# Sox17

Organism: Mus musculus
Source: miEAA, TransmiR Transcription factors precursor

microRNAs (5):
- mmu-mir-200b
- mmu-mir-5620
- mmu-mir-6236
- mmu-mir-429
- mmu-mir-200a
